Acidobacterium capsulatum ATCC 51196: curated Gene Ontology annotations
Source: UniProt-GOA
Evidence codes: EXP inferred from experiment; ISS sequence or structural similarity

transaldolase activity (molecular function, GO:0004801)
- tal (Transaldolase): enables, ISS

SOS response (biological process, GO:0009432)
- ACP_3199 (Protein RecA): involved in, EXP PMID:16549674
- dnaE2 (Error-prone DNA polymerase): involved in, EXP PMID:16549674
- ACP_1518 (UmuC domain-containing protein): involved in, EXP PMID:16549674
- ACP_3198 (UmuC domain-containing protein): involved in, EXP PMID:16549674
- ACP_1517 (Protein RecA): involved in, EXP PMID:16549674
- dnaE1 (DNA-directed DNA polymerase): involved in, EXP PMID:16549674

negative regulation of DNA-templated transcription (biological process, GO:0045892)
- lexA (LexA repressor): involved in, EXP PMID:16549674
